GO term: phosphorylation
Species: Dictyostelium discoideum
Database: Gene Ontology annotations
Description: The process of introducing a phosphate group into a molecule, usually with the formation of a phosphoric ester, a phosphoric anhydride or a phosphoric amide.
Identifier: GO:0016310
Parent terms: is a phosphate-containing compound metabolic process
Child terms with annotated genes: protein phosphorylation (27); lipid phosphorylation (1); carbohydrate phosphorylation (2)
Aspect: biological process
Evidence codes: IC inferred by curator

Genes annotated directly (1):
- mvk (mevalonate kinase): acts upstream of or within, IC

Further genes annotated to more specific terms (30):
ak1, atr1, bud32, cdk10, cdk11, cdk8, clkA, DDB_G0284661, DDB_G0286481, DDB_G0292354, dgkA, dst1, dst3, dst4, galK, ifkB, ireA, mhkD, mrkB, pakE, pakF, pakG, pakH-1, pakH-2, rbsk,
rio1, rio2, snfA, svkA, vps15
